Organism: Canis lupus familiaris
Source: Gene Ontology annotations
Aspect: biological process
Evidence codes: IEA electronic annotation

Genes annotated directly (2):
- MYD88 (MYD88 innate immune signal transduction adaptor): involved in, IEA
- TLR5 (toll like receptor 5): involved in, IEA

GO term: toll-like receptor 5 signaling pathway
The series of molecular signals initiated by a ligand binding to toll-like receptor 5.
Identifier: GO:0034146
Synonyms: TLR5 signaling pathway; toll-like receptor 5 signalling pathway
Parent terms: is a cell surface toll-like receptor signaling pathway
